FER (FER tyrosine kinase)
Homo sapiens, KEA3, ARCHS4.coexp library

Content: genes co-expressed with the kinase across public RNA-seq samples

Co-expressed genes (300):
ARHGEF9, PATE4, SZT2, REV3L, POU5F2, FAM227A, DST, NEDD4, CCDC144BP, LDHAL6CP, MYO9A, KANSL1L, SBF2, INO80C, DCDC1, HNRNPA1P54, ODF2L, HTRA4, KCNV1, GPR137C, KCNE4, CCDC122, FOXL2NB, KIDINS220, CAPS2,
TEX9, KYNU, ALG11, ZNF562, SLC22A25, NAV3, RSPRY1, FRK, NAPG, ASB4, PCNX4, ANKRD36C, DNAJC10, PARP15, ANKRD36BP2, UBN2, ADAM32, SPTLC3, WDPCP, ZNF382, B4GALNT2, SULT1B1, ASTN2, TFPI, REXO1L1P,
PGBD2, DZIP3, CCDC148, KCNB1, TAOK1, ZDHHC15, LCLAT1, MACF1, KIAA1328, CHD9, ZNF519, FAM228B, ANKRD20A19P, HELB, ABCA9, ACOT11, GYG2P1, WTIP, ABCA6, ASB3, FBXO15, UGGT2, DELEC1, PKD1L2, SRD5A1,
ZNF429, MAP2, TPRXL, FCRL5, ATP10B, DPY19L2P2, GSTO2, EIF4E, MBD5, APOL4, FNBP1L, ZNF445, CYP46A1, ABCC9, GNRHR2, PCDHA4, PACRGL, EFCAB12, ASPA, CFAP221, HLA-DQA1, CEP170, CYB5R4, SHPRH, SLFN12L,
CCDC88A, ABI2, TTC7B, GADL1, FBXL2, SHC4, ZNF292, HTN3, TMC2, ZNF891, FAM221A, PGM5P2, TOR1AIP2, RO60, CCDC144A, GTF2IP7, EFHC1, UNC80, ZNF483, RGPD5, OLA1P3, CCDC169, ZNF431, CFAP69, RUFY3,
TTC3, DDHD1, KIAA2012, ZBTB8B, HTN1, CDKL5, CDC42BPA, TRAPPC3L, NREP, DNAL1, PRDM5, FGF13, KPNA5, TRIM2, RDH16, CYSLTR1, NEGR1, ZNF621, MGAT4C, XRCC2, PGAP1, INTU, DENND5B, ZNF480, CSMD3,
STK33, DYNAP, ZNF670-ZNF695, ERVW-1, GSG1, SHISA9, ANKRD20A3P, CLN5, TOGARAM2, SBSPON, FAM47E, FSIP2, CCDC90B, NBEA, TP53BP1, STK3, RASEF, MYORG, ZNF280D, ST8SIA1, CECR7, CCDC30, SKINT1L, ARL10, NPAP1,
GALR1, EPPIN, CEP89, ATRX, SPATA6L, OPHN1, MORC4, TMEM45A, ZNF780A, CACNB4, SCART1, OR11A1, PUS7L, ZNF471, EYS, SANBR, WDFY3, ATXN3, PPP1R9A, TMEM106B, APC, DNM1P51, BRWD1, ARHGAP21, VPS13B,
EFCAB6, MPV17L, ZNF264, POTEC, NXNL2, RBMS3, CFAP54, HLA-L, SLC14A2, SPAG9, ANK2, EFCAB3, IGFL4, AKR1B15, RUFY2, NTRK3, ORC4, FAM111B, ATP9B, CMSS1, TTC34, BLOC1S6, MIPOL1, RANBP17, BAZ2B,
PPIP5K2, RPS4XP5, MCF2L2, SNX13, KIF21A, FOXD4L5, ZBTB37, DAAM1, SMAD2, TIGD1, CFAP92, TUBA1A, AGO3, KIR3DX1, ANKRD36, TMEM182, LINC00680, SRGAP2C, CSPG4P12, IQCF3, SUCLG2P4, PCSK5, ZBTB20, CCDC125, ADAMTS16,
ARHGAP28, TMEM212, LRRC49, TCTN1, GLIPR1L2, NME7, MAGI2, MTRNR2L12, ZNF37A, ZNF37BP, SFT2D2, MMS22L, CYB5R5, USP33, CNTNAP3B, TPH2, TCF4, PRDM7, IFT81, TULP4, EPB41L4A, ATP5F1AP10, PEAK1, KATNAL2, KLF8,
UTS2B, MARCHF6, ADAMTSL3, LHFPL5, STARD9, SRGAP2B, GRAMD4P3, N4BP2L2, RPAP2, KALRN, DOCK7, MYEF2, KMT2C, CYP3A5, DPYSL2, WHAMMP3, MYLK3, PLEKHA5, CLASP2, ZSCAN30, TCAF2, CCDC171, HOOK3, TEX35, PPP5D1P
